Organism: Drosophila melanogaster
Source: ChIP-Atlas target genes
Method: ChIP-seq peaks within 1 kb of the transcription start site, averaged over public experiments; at most 1,000 genes are listed

Genes ranked by mean peak score (1000):
ORY, sgll, CG2993, Pomp, dco, smg, CG5087, htk, CG13896, Polr2F, RpL15, CaMKII, CG15767, Paics, nod, Gbeta13F, Gyf, PlexB, mRpL14, AlkB, CG17883, CG8097, CG17486, l(3)80Fj, Cortactin,
AnxB9, gpp, Dmtn, unc-5, l(3)80Fg, S6KL, CG12818, Bruce, CG17683, Hmt4-20, Asator, RNASEK, CG9175, ClpP, CtsL4, Tim17b, Nipped-A, nej, Spn, Atpalpha, g, CG41128, zpg, Rexo5, CG1354,
Polr1E, VhaPPA1-1, MCU, Cyp4ae1, tun, CG8249, PRL-1, EndoGI, shop, Rab35, CG31998, dachs, CheA29a, anne, ABCD, Dbp80, ND-AGGG, vtd, CG46302, CG40439, CG10417, Syx17, CG33217, ppk29, eEF5,
CG6966, CG40228, ush, Arl4, mtSSB, mTTF, Fis1, CG3107, apolpp, Zyx, Galphaq, CG45086, mthl15, me31B, InR, Tpst, CG46311, CG13306, CG40191, Socs36E, CG17681, CG3358, CG8306, ro, T48,
MED21, MFS17, Tlk, CG43711, mtd, Tim17b1, lace, nxf4, CG17065, Pp1-87B, NANS, Spf30, vlc, RpL38, CG4645, CG11360, Maf1, Eph, pan, wgn, Pldn, CG14135, 4E-T, gw, ssh,
Nmnat, CG12986, step, CG1416, Ppt1, Ogg1, THADA, Hers, fy, emb, Crk, CG7126, RpL10, Rpn9, Hmgcr, gus, nrv2, Rad23, chn, CG9215, CG17528, Usp1, Dlg5, CG4970, wapl,
Dyrk3, Cadps, Sar1, chrb, CG3638, Snx27, UQCR-11, ova, eEF1delta, mRpL11, HtrA2, dod, TM4SF, N, Phf7, CG9577, RpL5, CG17490, Npc2b, Prosalpha6, Npc1a, RabGGTa, Rala, CG1492, RpS27A,
Ip259, ND-49, Ephrin, chico, RpS3A, CG14464, ey, PhKgamma, alpha-Cat, Haspin, Mdh1, Cnot4, CG42340, CG3918, CG5676, Alg-2, ND-MLRQ, Nubpl, TER94, Gprk1, CG3651, CkIIalpha, CG10232, galectin, CG41099,
Tis11, Tao, CG2924, timeout, CG34308, pho, CG40045, Sap47, regucalcin, d4, sxc, CG7326, Dora, CG9902, Slmap, ctrip, Mbs, Diap1, mIF2, BCL7-like, E2f1, CG7785, mdy, Rubicon, Atx2,
nolo, Set2, CG1998, CG8834, CG8520, Tmhs, Aprt, Dbct, CG15027, Reg-2, hts, CalpA, sws, mtTFB2, CG11722, inc, CG14795, CPT2, sp3, Hr39, CG31626, Ranbp16, Sirt2, CG4360, tko,
Yeti, cta, bcd, eIF4B, CG15201, CG12547, AMPKalpha, CG2224, CDase, e(r), BTBD9, Atg8a, CG12236, RpS19a, Rok, CG6073, CG13689, mRpL13, CG10602, Ubi-p5E, bbx, Vha55, Snx3, Trf4-1, CG12112,
bcn92, Remo, mRpS5, SkpA, nuf, xmas, Sox14, CG41378, mRpL47, Kdm3, CG8176, Tom20, Gabat, Ugt316A1, Sfxn2, CG10011, mnb, CG6788, CG9988, nan, CG33465, Galphai, IntS3, Pten, for,
Nadk1a, CG43658, CG15211, c12.2, c12.1, CG34434, cib, Lac, rno, mri, myo, CG10465, Zdhhc8, bark, Socs16D, tsr, sei, Not3, pico, Nup205, Tpr2, Unc-76, CG16903, boca, Vps13,
Rpe, Vps11, wcy, CG4293, Appl, His3.3B, CheB93b, ph-d, CG44437, Ptpmeg2, nemy, pdgy, CG9030, CG6923, CG43062, fal, Ssadh, CG34130, Pfdn5, CG33494, CG10357, CG5056, HP1D3csd, qless, mRpL32,
CG6465, CG3251, Spf45, PMCA, Hcf, Tim23, CG9776, CG14645, eIF4G1, RpL37-1, fl(2)d, CG13339, SmD1, Ptp69D, CG15536, klar, BORCS6, MtnA, CG8500, CG33177, fs(1)h, Smyd3, CG31909, UK114, CG14212,
Pex1, stw, ben, dmpd, CG43191, 128up, Pits, unc, apt, CG30184, CG15445, Clamp, Zip102B, MFS10, Rnf11, Sox102F, xit, Nf-YC, pie, Wdfy2, Lk6, Spn28Db, spg, Apc, MED26,
mRpS7, Cdk1, RpL30, dome, Ubqn, CG2059, CG1677, Stlk, CG14478, VhaSFD, Pcyt1, CG32313, Abl, l(1)G0320, bug, Diap2, Tak1, CG10383, CG10338, CG15025, grn, Usp14, CG4972, sina, CrebB,
Pak, CG40472, Tomosyn, kune, lva, CG5708, trx, Parp1, mIF3, Rpp20, COX6B, CG33932, CG18809, wap, Usp2, Git, Elp2, Chc, eIF2Bepsilon, Ocrl, hang, AnxB11, Mfe2, Rsf1, REPTOR-BP,
CG43693, hrm, CG1344, Hrb87F, B52, sgg, RpL24-like, CG5276, CG31279, PolI, CG32809, CG10600, stx, ras, CG11601, Paip2, PGAP5, CG14762, kibra, CG17493, CG12054, ATPsynC, stl, CycB, Cerk,
CG43844, pzg, CG12974, Uba1, rtv, Dlic, BckdhB, rl, robl, CG9853, RpS28b, brv3, Pi4KIIIalpha, lic, hep, csw, PlexA, unc-13, CkIIbeta, Sry-delta, CG31759, Gp150, CG8861, RanBPM, RhoU,
Naxe, Ufd1, NaPi-III, CG32767, Sap-r, TfIIB, Bug22, CG14647, Coa8, Caf1-180, Rtnl1, Rsbp15, CG4860, Ste12DOR, PolrMT, CG14339, CG5916, Mic26-27, RpL23A, Cndp2, LanB2, CG15247, mle, smash, spn-B,
ATPsynE, betaCOP, rdgA, RpS28a, Mgat2, Axn, CycK, dikar, CG5674, TyrRS, CG33158, CG14903, Top1, Ntf-2, crp, car, Grip84, CG42748, lt, Cals, Arf4, Hsp60A, milt, Cpsf160, Asx,
pkaap, mys, CG1801, MAPk-Ak2, CG42699, Nipped-B, Dap160, pths, oc, Gbeta76C, CG8765, CG7024, vas, solo, TfIIS, Abd-B, Rsph1, Mgat3, hfp, Tsp42Ee, Tsp42Ed, Psa, CG32452, ArfGAP3, kug,
TAF1C-like, MESK2, CycD, Sirup, CG7227, CG42354, Rep, Oseg6, 312, PPP1R15, Mapmodulin, CG13096, CG17746, Sik2, FAM21, CG11180, ND-20, Tfb5, CG31917, pod1, C3G, Ptp61F, Dd, CG1486, alt,
CG7655, p120ctn, Dis3, Rrp5, nonA, PIP4K, CG5214, CG17734, CG4741, Adck1, Tango5, bun, Rs1, RagC-D, PpV, CG11902, CG10669, CG11050, r, Nemp, Cul1, CG12159, cyp33, CG34194, Tif-IA,
not, abs, CG14641, CheB93a, gek, enok, NAT1, GATAd, hop, Tim8, Brms1, PRAS40, ec, CG4049, CG3253, Lnk, CG14818, eIF4G2, CG33111, Act42A, eEF1alpha1, CG13551, Mob2, mthl1, SNRPG,
Mgtor, CG9171, ERp60, Cul2, subdued, robls54B, ATP6AP2, lilli, NTPase, Oatp30B, Wdr62, RpS11, Zmynd8, RpL21, Nup44A, ACC, Vha68-2, Fkbp59, Eip75B, RpL3, CG6693, CG34054, Lrp4, ast, S,
Sxl, RabGGTb, Sbat, Prx6a, Ank, l(1)G0289, uex, bsk, CG31717, MAN1, Chi, Sur-8, nanos, CG11779, Zip99C, CG34133, Nrx-1, CG5377, Top2, CG10026, CG31793, Sras, ScsbetaG, Nup153, CG9784,
Ing3, Svil, nocte, alpha-Man-IIb, CG2889, Fam92, CG31021, CG2246, dos, Pfrx, CG31601, CG11076, ATPsynbeta, CG14621, lectin-22C, Su(dx), sordd1, Pof, CG4806, CG33228, CG3009, Rfx, PAPLA1, AP-1-2beta, CG10395,
Dhc64C, ERp44, CG3632, Bre1, mldr, Rpt4, RpL34a, CG31928, hiw, ND-B18, CG32679, aqz, raw, Tmem18, DUBAI, Tpi, inaE, CG34279, shtd, CG6299, CG6294, Marf1, nmo, Pop4, unc-45,
CG11035, CG3626, sra, Bin1, CG12567, CG4949, CG34033, CG1648, jub, CAHbeta, Tm1, HDAC6, CG9114, wuho, Top3beta, Ulp1, wls, Adck5, PIG-P, Tcs6, NFAT, Acsl, RpL12, Syn2, mv,
SCOT, Df31, UQCR-Q, CG3808, drongo, CG3548, ATPsynF, LysRS, Hecw, CG2691, trbd, dmt, CG32196, jar, CG13912, CG8661, vap, CG12698, cyr, Aps, AGBE, Hrb98DE, Jra, corolla, ND-24,
CG32801, lobo, RpL23, CG13531, mthl14, E(bx), Mvd, Lamtor1, Smg5, Vps16A, TrpRS, msl-3, BBS1, Map205, cnn, Golgin97, Drat, Cyt-b5, IntS6, Nedd4, Ref1, Cdc6, fry, CG8939, puml,
TTLL12, CG33502, CG32857, CG32500, SK, sfl, Vps8, Mpcp2, CG43246, CG34280, CG6621, Hml, AdipoR, Apt1, CG10561, Meltrin, Set1, Nhe2, dx, RpL7A, Cyp1, Dpm3, Sin3A, Amph, Kif3C,
CG32017, Ire1, Mrm2, CG17600, CG17598, Sesn, CG46429, EDTP, da, Vsx2, cindr, CG3556, Ance, GstS1, mbt, CG4238, anox, SLIRP1, mRRF2, CG31156, dpr2, Slip1, CG7156, CG46466, 14-3-3epsilon,
Lamp1, Rtel1, HUWE1, Pde11, Pp1-Y1, Rho1, CG8414, CG15221, Mtpalpha, CG42724, CG10286, CG42680, Sec61alpha, Daxx, CG15602, fax, Serinc, Sik3, CG42855, RhoGAPp190, Pp2B-14D, CG15160, ari-2, Sfp24F, CG15432,
CG6195, CG31220, Pi3K59F, CG32486, ric8a, RasGAP1, Prx2, shot, Ste:CG33247, Ste:CG33237, Sec24CD, Fitm, AlaRS-m, Prosalpha1, Prosalpha1R, MYPT-75D, cv, PGAP1, PAN3, Src42A, Rrp42, Prosbeta1, px, CG11362, Ste:CG33243,
Ste:CG33239, tefu, Hsc70-4, Gga, Glut4EF, CG46467, Rpt6, Alg7, CG33170, CG33169, alph, CG31041, CG1607, Noa36, cnc, Ubc6, RpL31, CG12929, CG11444, CG4230, Eh, Sec61gamma, CG12237, bin3, CG12822,
Atg10, norpA, mRpL33, CG43121, CG14787, CG33474, CG11825, tty, fliI, RhoGEF3, CG30286, shi, Sirt4, CG4119, CycT, Ubi-p63E, Septin1, CG15431, ClC-c, CG5235, CG34253, SamDC, LeuRS-m, amrt, RpL32,
CG7943, san, ix, CG12384, Ttc7, RFeSP, Unc-115a, ifc, DIP1, RpS21, CG3104, eIF3g1, Atf6, CG11815, wac, DIP2, lgs, sta, unc-4, trr, mRpL16, CG9992, CG4239, Tsp96F, SppL

Factor: msl-2 (male-specific lethal 2)
